# protein localization to cilium

Organism: Homo sapiens
Source: Gene Ontology annotations
Aspect: biological process
Evidence codes: IBA biological aspect of ancestor; IDA direct assay; IEA electronic annotation; IGI genetic interaction; IMP mutant phenotype; ISO sequence orthology; ISS sequence or structural similarity; TAS traceable author statement

A process in which a protein is transported to, or maintained in, a location within a cilium.

Genes annotated directly (27):
- ARL3 (ARF like GTPase 3): involved in, IMP PMID:30269812; ISS
- ARL6 (ARF like GTPase 6): acts upstream of or within, IMP PMID:22139371 | involved in, IBA; IEA
- ASAP1 (ArfGAP with SH3 domain, ankyrin repeat and PH domain 1): involved in, IDA PMID:25673879
- ATP6V1D (ATPase H+ transporting V1 subunit D): involved in, IMP PMID:21844891
- BBS1 (Bardet-Biedl syndrome 1): involved in, IMP (part of retinal pigment epithelial cell; has input CEP290) PMID:23943788; IBA
- BBS4 (Bardet-Biedl syndrome 4): involved in, IMP (part of retinal pigment epithelial cell; has input CEP290) PMID:23943788; IBA; IEA
- BBS9 (Bardet-Biedl syndrome 9): involved in, IMP (occurs in retinal pigment epithelial cell; has input CEP290) PMID:23943788
- CCDC39 (coiled-coil domain 39 molecular ruler complex subunit): involved in, TAS (part of cilium organization; occurs in motile cilium; has target end location axoneme) PMID:26387594
- CCDC40 (coiled-coil domain 40 molecular ruler complex subunit): involved in, TAS (part of cilium organization; occurs in motile cilium; has target end location axoneme) PMID:26387594; ISO
- CSNK1D (casein kinase 1 delta): acts upstream of or within, IMP (part of retinal pigment epithelial cell; has input RAB8A) PMID:24648492
- DNAAF11 (dynein axonemal assembly factor 11): acts upstream of or within, ISS | involved in, IEA
- DRC4 (dynein regulatory complex subunit 4): involved in, IMP (part of cilium organization; part of protein-containing complex assembly; occurs in axoneme; occurs in motile cilium; transports or maintains localization of DRC3) PMID:26387594
- EHD1 (EH domain containing 1): involved in, IMP PMID:25686250
- FAM149B1 (family with sequence similarity 149 member B1): involved in, IMP PMID:30905400; IBA
- FSIP2 (fibrous sheath interacting protein 2): acts upstream of or within positive effect, IMP (has input AKAP4) PMID:30137358 | involved in, IMP (has input AKAP4; has input AKAP3) PMID:30745215
- IFT122 (intraflagellar transport 122): acts upstream of or within, IMP PMID:20889716 | involved in, IMP PMID:29220510; IBA; IEA
- IFT140 (intraflagellar transport 140): acts upstream of or within, IMP PMID:20889716 | involved in, IMP (has input IFT88; has input IFT46) PMID:22503633
- MICALL1 (MICAL like 1): involved in, IDA PMID:31615969
- RAB11A (RAB11A, member RAS oncogene family): involved in, IDA PMID:25673879
- RAB11FIP3 (RAB11 family interacting protein 3): involved in, IMP PMID:25673879; IEA
- ROPN1 (rhophilin associated tail protein 1): involved in, ISS
- ROPN1B (rhophilin associated tail protein 1B): involved in, ISS
- SNX10 (sorting nexin 10): involved in, IMP PMID:21844891
- TTC21B (tetratricopeptide repeat domain 21B): acts upstream of or within, IMP PMID:20889716 | involved in, IBA; IEA
- TULP3 (TUB like protein 3): acts upstream of or within, IGI with MGI:MGI:1891217 PMID:27727273; IMP PMID:27727273; IDA PMID:28154160; IMP PMID:28154160 | involved in, IBA
- WDR35 (WD repeat domain 35): involved in, IMP PMID:29220510
- ZNF423 (zinc finger protein 423): acts upstream of or within, IGI with MGI:MGI:1329045 PMID:27727273; IMP PMID:27727273

Genes annotated directly: involved in, ISS; IEA (4):
- PDE6D (phosphodiesterase 6D)
- CEP78 (centrosomal protein 78)
- IFT56 (intraflagellar transport 56)
- RAB8A (RAB8A, member RAS oncogene family)

Genes annotated directly: involved in, IBA (5):
- TULP2 (TUB like protein 2)
- TULP1 (TUB like protein 1)
- TUB (TUB bipartite transcription factor)
- TTC21A (tetratricopeptide repeat domain 21A)
- IFT20 (intraflagellar transport 20)

Further genes annotated to more specific terms (45):
- RPGRIP1L (RPGRIP1 like)
- MAPK15 (mitogen-activated protein kinase 15)
- TCTN1 (tectonic family member 1)
- TMEM237 (transmembrane protein 237)
- GPR45 (G protein-coupled receptor 45)
- ZDHHC3 (zDHHC palmitoyltransferase 3)
- CFAP58 (cilia and flagella associated protein 58)
- EXOC7 (exocyst complex component 7)
- INVS (inversin)
- SPATA7 (spermatogenesis associated 7)
- BBIP1 (BBSome interacting protein 1)
- ARRB2 (arrestin beta 2)
- TMEM67 (transmembrane protein 67)
- TMEM216 (transmembrane protein 216)
- ARL13B (ARF like GTPase 13B)
- ODAD4 (outer dynein arm docking complex subunit 4)
- RAB29 (RAB29, member RAS oncogene family)
- DNAH11 (dynein axonemal heavy chain 11)
- NPHP4 (nephrocystin 4)
- ARRB1 (arrestin beta 1)
- MKS1 (MKS transition zone complex subunit 1)
- TCTN2 (tectonic family member 2)
- EXOC4 (exocyst complex component 4)
- TMEM17 (transmembrane protein 17)
- NPHP1 (nephrocystin 1)
- TMEM231 (transmembrane protein 231)
- RABEP1 (rabaptin, RAB GTPase binding effector protein 1)
- BLOC1S6 (biogenesis of lysosomal organelles complex 1 subunit 6)
- ARL13A (ARF like GTPase 13A)
- B9D1 (B9 domain containing 1)
- RPGR (retinitis pigmentosa GTPase regulator)
- CC2D2A (coiled-coil and C2 domain containing 2A)
- GGA1 (golgi associated, gamma adaptin ear containing, ARF binding protein 1)
- IQCB1 (IQ motif containing B1)
- EFCAB7 (EF-hand calcium binding domain 7)
- WDR19 (WD repeat domain 19)
- TMEM107 (transmembrane protein 107)
- PCARE (photoreceptor cilium actin regulator)
- AHI1 (Abelson helper integration site 1)
- KIF3A (kinesin family member 3A)
- CEP290 (centrosomal protein 290)
- TRIP11 (thyroid hormone receptor interactor 11)
- TCTN3 (tectonic family member 3)
- B9D2 (B9 domain containing 2)
- CC2D2B (coiled-coil and C2 domain containing 2B)

Identifier: GO:0061512
Parent terms: is a protein localization to organelle
Child terms with annotated genes: protein localization to non-motile cilium (17); protein localization to motile cilium (5); protein localization to ciliary membrane (13); protein localization to ciliary inversin compartment (1); protein localization to ciliary transition zone (22)
